Gene class: Aicardi-Goutieres syndrome
Species: Homo sapiens
Database: Human Protein Atlas

Genes (8):
ADAR IFIH1 LSM11 RNASEH2A RNASEH2B RNASEH2C SAMHD1 TREX1
